Organism: Homo sapiens
Source: GenCC gene-disease validity submissions

Genes (1):
- CRB1 (crumbs cell polarity complex component 1): supportive (autosomal dominant, Orphanet) PMID:15623792; limited (autosomal dominant, G2P) PMID:15623792; limited (unknown, Natera)

Shown not to apply (1):
- CRB1 : disputed evidence (autosomal dominant, ClinGen) PMID:15623792 PMID:28424578

Disease: pigmented paravenous retinochoroidal atrophy
Identifier: MONDO:0008246
